Organism: Gallus gallus
Source: Gene Ontology annotations
Aspect: biological process
Evidence codes: IEA electronic annotation

Genes annotated directly (2):
- PTPRC (protein tyrosine phosphatase, receptor type C): involved in, IEA
- SHH (sonic hedgehog): involved in, IEA

Further genes annotated to more specific terms (28):
ANXA6 ATVR1 CDC42 CDH2 CTNNA2 ERBB4 FN1 GFAP HAND2 JAG1 KBTBD8 NELL2 NOLC1 NRP1 NRP2 PDCD6 PEF1 PHACTR4 PHOX2B RADIL SEMA3A SEMA3C SEMA3D SEMA3F SOX10
SOX8 SOX9 TAPT1

GO term: stem cell development
The process whose specific outcome is the progression of the stem cell over time, from its formation to the mature structure. Cell development does not include the steps involved in committing a cell to its specific fate.
Identifier: GO:0048864
Parent terms: is a cell development; part of stem cell differentiation
Child terms with annotated genes: neural crest cell development (28)
